Organism: Homo sapiens
Source: miEAA, miRTarBase mature

microRNAs (7):
hsa-miR-100-5p, hsa-miR-155-5p, hsa-miR-222-3p, hsa-miR-3664-5p, hsa-miR-4502, hsa-miR-4714-5p, hsa-miR-514a-5p

microRNA set: SAP30L
